Gene set: Watermelon stomach
Species: Homo sapiens
Database: Enrichr library Rare Diseases AutoRIF ARCHS4 Predictions
Set type: genes associated with a disease
Resource: https://amp.pharm.mssm.edu/geneshot/

Genes (200):
ABCB11, ABCB4, ABCG8, ACIN1, ACOT12, ACOX2, ACSM2B, ACSM5, ADH1A, ADH4, ADH6, AFM, AGT, AGXT, AHSG, AKR1C4, AKT1, ALB, ALDH4A1, AMBP, AMDHD1, ANAPC2, ANG, ANGPTL3, AOX1,
APH1A, APOA2, APOA5, APOC1, APOC2, APOC3, APOC4-APOC2, APOF, APOH, APOM, ARG1, ASGR1, ASGR2, ASL, ATRN, ATXN2L, ATXN7L3, BAAT, BAG6, C2, C2orf72, C3, C3P1, C4A, C4B,
C4BPA, C5, C6, C8A, C8B, C9, CERS2, CES1, CFB, CFHR1, CFHR2, CFHR3, CFHR4, CFHR5, CLUH, CMTR1, CPB2, CPN1, CYP2C8, CYP2C9, CYP2D6, CYP2E1, CYP4A11, CYP8B1, DPYS,
EIF4G1, EPHX1, ERF, F11, F12, F13B, F2, F5, F7, F9, FGA, FGB, FGFR4, FGG, FGL1, FTCD, FURIN, G6PC1, GCKR, GCN1, GJB1, GLTPD2, GLUD1, GLYCTK, GNMT,
GRINA, GYS2, HAO1, HAO2, HGD, HGFAC, HIRA, HP, HPD, HPN, HPR, HPX, HRG, HSD17B6, INHBC, ITIH1, ITIH2, ITIH3, ITIH4, KNG1, LRP5, MASP2, MAT1A, MBL2, MLXIPL,
MOGS, MST1, MST1P2, MTND4P20, NOP9, NR1H4, NR1I2, NUCB1, OGFR, ORM1, ORM2, OTC, PAH, PC, PCK2, PCYT2, PGLYRP2, PHRF1, PLG, PLGLB2, PON1, POR, PPP6R1, PPP6R2, PROC,
PRODH2, PRPF19, PRRC2A, PTBP1, RAB35, RBP5, RP4-608O15.3, RP5-966M1.6, RUSF1, SAA4, SDS, SEC16B, SEMA4G, SEPHS2, SEPTIN9, SERPINA1, SERPINA11, SERPINA4, SERPINA5, SERPINA7, SERPINC1, SERPIND1, SERPINF2, SHMT1, SLC22A1,
SLC22A7, SLC25A47, SLC26A1, SLC2A2, SLC38A3, SLC39A14, SLC39A7, SLC4A2, SLCO1B1, SMG5, TAOK2, TAT, TDO2, TF, TFR2, TM4SF5, TMPRSS6, U2AF2, UGT1A4, UGT2B10, UGT2B4, UGT2B7, UPF1, UROC1, VTN
